Gene set: 93T449
Species: Homo sapiens
Database: Harmonizome dataset DepMap CRISPR Gene Dependency
Description: Well-Differentiated Liposarcoma cell line (Cancer Dependency Map)
Link: https://depmap.org/portal/cell_line/ACH-001794
Set type: cell line
Association: gene-cell line associations by sensitivity of cell line to gene knockdown
Measurement: relative cell proliferation

Genes (333):
PLCXD3, CERS3, FAM3B, ATG5, ATG7, MYOC, ATG4B, SOX1, SLC6A18, METTL13, HMGA2, NDFIP2, CHMP1B, NR2C1, ATG16L1, ADGRF5, PURA, KCNC2, MARCKS, FOXF1, HDDC3, CAPS2, C1orf105, FBXL4, ARID3C,
IL1R1, MTRR, ATG3, SLC25A46, ZNFX1, SMARCC2, ATG12, RCCD1, HBE1, GFRA4, MYD88, GLIPR1L1, SEC23A, SNX15, RGL1, PPTC7, GH2, CD44, COMMD6, BMAL1, INPP5K, RNF11, SLC39A1, MATN4, ZNF705G,
MAGEB3, LINGO4, PDIA3, ATRN, VSX2, RPS6KA4, NCOA5, POTEE, SNRK, PSD2, IL1RAP, H2AZ2, MTR, ASB9, ITM2C, TIGD3, EVPL, MMACHC, EPG5, C1QC, SLTM, INAFM1, ATG10, FMO3, GLIPR1,
TFG, ISG15, TRAPPC12, KRTAP12-2, GHDC, ERICH5, GKN1, NMUR1, SLC2A5, PCDHA9, DDI2, CCDC177, SLC4A11, C1GALT1, LRIG1, OR52I1, ERICH3, ZNF638, TREX1, TAB1, FBXO7, DNAJC13, PCNP, MAP3K7, ASB7,
KCNK4, SLC28A1, ZC3H10, NPAS2, HOXD12, PDLIM5, PCSK1N, EHD1, C5, GABARAP, LEFTY2, FGFR1, UVRAG, IFT43, LOX, PLA2G7, ZNF611, OVOL1, C1QL4, ZNF749, MGRN1, DHH, PTPRJ, AMT, NSFL1C,
CCL28, MBD2, OR13C9, FGF11, GALNT7, ACVR1, VPS36, CD300LG, RXFP3, UCHL3, VWDE, UGT3A2, NKX2-5, BASP1, RHBDD3, CPSF7, TRIM5, FAHD2B, AMBRA1, ZBED2, KYAT3, MTA2, OR52N2, BECN1, TRAPPC2L,
EGLN1, TNNC1, NAA80, MARCHF11, RTP1, SNTG2, MARCHF9, MAP2K7, POTEF, TRAM2, ENHO, SLC66A2, DMTF1, CRIM1, RNF19A, MICU3, TMEM233, KLK8, CAMP, MON2, DSP, ZBTB10, ATXN7L3B, RIMS4, AUP1,
GCAT, UNC5C, SRSF4, ZG16B, DERL2, ZP2, TENT5A, HEXIM2, NFIX, CCR7, HMGN1, ZNF705B, UBE2G2, SLC25A45, ZDHHC23, FBXO42, AGAP2, CLOCK, SYNDIG1L, DYNC1LI2, RNF31, SLC35H1, PHYHD1, PIGC, SPHKAP,
TRAPPC13, CCDC124, DNAJC19, MRGPRF, PTPRK, CST11, KCNK3, RBFOX3, MAN2A1, PLEKHG7, ADAMTS5, F2RL3, NHLH2, MSX1, LPAR1, ARID1A, CEP250, NSRP1, IFNLR1, MAL, KRT74, SIN3B, TBC1D26, PRODH, ALKAL1,
ATRX, HCST, G6PD, UNC45A, STEAP1, CFC1B, HLA-DQB2, PMM2, SNX3, PRRT1, CYP27B1, FNDC4, ZNF195, IL6, CRYBB2, C8B, MGAT1, SMAP1, GGT5, TRAF6, CLDN9, DMRTB1, EMP2, ILKAP, TBC1D10B,
RB1CC1, HASPIN, AXL, FAM171A2, SLC25A38, DDRGK1, CD2BP2, AP4B1, YIF1A, HBD, CBR1, LRRC28, FAM3D, KCNH3, GATAD1, SPPL2A, CPEB4, GAL3ST3, SETDB2, NOMO1, CPT2, SEPTIN2, LUC7L, CD248, CNTNAP2,
POTEM, KRABD5, RHOXF2, SERPINA10, OR2Y1, PLEKHH3, OR52B6, CAMKV, LRP1, SPINK4, CTRB1, ESCO2, SIX2, HDHD2, MAMSTR, RPRML, SEL1L, OR11L1, PWWP2B, NGLY1, DCAF8L1, TMC6, IKBKG, NHSL3, MMP21,
LCN15, UFC1, ZBTB7A, PSD3, SGCA, PIK3R4, SSH3, RASA3, OXT, GCGR, CROCC, TTBK1, C1orf210, OR10J1, OR4D6, STON1, STAG2, HTRA3, MVP, MYCBPAP, ZNF341, ARMCX4, GTF2IRD1, LBP, MFHAS1,
CCL20, NACC1, C19orf25, LYPD5, SNX13, NOX3, OR4S2, PCDHA1
